Organism: Canis lupus familiaris
Source: Gene Ontology annotations
Aspect: biological process
Evidence codes: IEA electronic annotation

Genes annotated directly (3):
- POC5 (POC5 centriolar protein): involved in, IEA
- CCP110 (centriolar coiled-coil protein 110): involved in, IEA
- CHMP2A (charged multivesicular body protein 2A): involved in, IEA

GO term: negative regulation of centriole elongation
Any process that stops, prevents or reduces the frequency, rate or extent of centriole elongation.
Identifier: GO:1903723
Synonyms: down regulation of centriole elongation; down-regulation of centriole elongation; downregulation of centriole elongation
Parent terms: is a negative regulation of cell cycle process; is a regulation of centriole elongation
Regulates: negatively regulates centriole elongation
